iModulon: deletion-1
Species: Escherichia coli K-12
Database: iModulonDB, PRECISE 278
Function: Large deletion of 39 genes during evolution
Category: Genomic Alterations
Method: independent component analysis of RNA-seq profiles; genes with weights of opposite sign move in opposite directions

Genes (41):
- mepM (peptidoglycan endopeptidase MepM): weight +0.186
- kdgT (2-dehydro-3-deoxy-D-gluconate:H(+) symporter): weight -0.178
- kduI (5-dehydro-4-deoxy-D-glucuronate isomerase): weight -0.165
- cspC (transcription antiterminator and regulator of mRNA stability CspC): weight +0.164
- yebF (secreted protein YebF): weight +0.157
- eda (KHG/KDPG aldolase): weight +0.156
- htpX (protease HtpX): weight +0.155
- pykA (pyruvate kinase 2): weight +0.154
- msrC (free methionine-(R)-sulfoxide reductase): weight +0.151
- kduD (2-keto-3-deoxy-D-gluconate dehydrogenase): weight -0.148
- kdgR (DNA-binding transcriptional repressor KdgR): weight +0.146
- zwf (NADP(+)-dependent glucose-6-phosphate dehydrogenase): weight +0.142
- prc (tail-specific protease): weight +0.139
- yebK (DNA-binding transcriptional repressor YebK): weight +0.137
- lpxM (Lipid A biosynthesis myristoyltransferase): weight +0.133
- proQ (RNA chaperone ProQ): weight +0.131
- yobA (copper-binding protein): weight +0.129
- yebG (DNA damage-inducible protein YebG): weight +0.129
- exoX (exonuclease X): weight +0.128
- purT (phosphoribosylglycinamide formyltransferase 2): weight +0.128
- rlmA (23S rRNA m(1)G745 methyltransferase): weight +0.120
- yebY (DUF2511 domain-containing protein YebY): weight +0.118
- yebZ (CopD family protein): weight +0.117
- yebV (DUF1480 domain-containing protein YebV): weight +0.116
- yobF (DUF2527 domain-containing protein YobF): weight +0.112
- letB (lipophilic envelope spanning tunnel): weight +0.112
- yebE (DUF533 domain-containing inner membrane protein YebE): weight +0.112
- ptrB (oligopeptidase B): weight +0.110
- yobB (putative carbon-nitrogen hydrolase family protein YobB): weight +0.105
- letA (intermembrane transport protein LetA): weight +0.103
- asr (periplasmic chaperone Asr): weight -0.101
- rsmF (16S rRNA m(5)C1407 methyltransferase): weight +0.101
- yebO (uncharacterized protein YebO): weight +0.100
- edd (phosphogluconate dehydratase): weight +0.098
- holE (DNA polymerase III subunit theta): weight +0.097
- yobH (uncharacterized protein YobH): weight +0.097
- yebW (DUF1482 domain-containing protein YebW): weight +0.091
- pphA (phosphoprotein phosphatase 1): weight +0.083
- mgrB (PhoQ kinase inhibitor): weight +0.077
- kdgK (2-dehydro-3-deoxygluconokinase): weight -0.077
- hyi (hydroxypyruvate isomerase): weight -0.065
